Organism: Mus musculus
Source: Enrichr library MGI Mammalian Phenotype Level 4 2024
Set type: genes associated with a phenotype
Resource: http://www.informatics.jax.org/

Genes (36):
Abcd1, Abcd2, Acadl, Acbd5, Acsbg1, Adck2, Amacr, Scp2, Cyp27a1, Decr1, Fabp3, Fabp4, Fads3, Gk, Hadh, Hsd17b4, Hsd3b7, Il10, Lpin1, Mboat7, Ndufa1, Ndufs6, Pde3b, Pex10, Pex7,
Pnpla2, Pnpla3, Ppard, Cd36, SI, Slc2a2, Slc43a2, Tgfbr2, Tmlhe, Txnip, Ucp3

Gene set: Increased Fatty Acids Level MP:0005281
